Organism: Homo sapiens
Source: Harmonizome dataset Pathway Commons Protein-Protein Interactions
Set type: interacting protein
Association: protein-protein associations from low-throughput or high-throughput protein-protein interaction data
Measurement: association by data aggregation

Genes (149):
- EGFR (epidermal growth factor receptor)
- PEX11A (peroxisomal biogenesis factor 11 alpha)
- KPNB1 (karyopherin subunit beta 1)
- CCT5 (chaperonin containing TCP1 subunit 5)
- CNP (2',3'-cyclic nucleotide 3' phosphodiesterase)
- CCT6A (chaperonin containing TCP1 subunit 6A)
- PEX26 (peroxisomal biogenesis factor 26)
- NUBP2 (NUBP iron-sulfur cluster assembly factor 2, cytosolic)
- GSKIP (GSK3B interacting protein)
- OIP5 (Opa interacting protein 5)
- IRF3 (interferon regulatory factor 3)
- HNRNPK (heterogeneous nuclear ribonucleoprotein K)
- HSPA9 (heat shock protein family A (Hsp70) member 9)
- PKP2 (plakophilin 2)
- PEX16 (peroxisomal biogenesis factor 16)
- TUBB2B (tubulin beta 2B class IIb)
- GNPAT (glyceronephosphate O-acyltransferase)
- TUBB4B (tubulin beta 4B class IVb)
- BCAR3 (BCAR3 adaptor protein, NSP family member)
- CDCP1 (CUB domain containing protein 1)
- H1-4 (H1.4 linker histone, cluster member)
- DNAJA1 (DnaJ heat shock protein family (Hsp40) member A1)
- TUBB2A (tubulin beta 2A class IIa)
- ATP2B1 (ATPase plasma membrane Ca2+ transporting 1)
- SLC25A3 (solute carrier family 25 member 3)
- PXMP4 (peroxisomal membrane protein 4)
- TUBB4A (tubulin beta 4A class IVa)
- F11R (F11 receptor)
- CNOT1 (CCR4-NOT transcription complex subunit 1)
- CTNND1 (catenin delta 1)
- HSPA1B (heat shock protein family A (Hsp70) member 1B)
- PMP22 (peripheral myelin protein 22)
- HSP90AB1 (heat shock protein 90 alpha family class B member 1)
- TUBB3 (tubulin beta 3 class III)
- TNK2 (tyrosine kinase non receptor 2)
- UBC (ubiquitin C)
- SFN (stratifin)
- KRT17 (keratin 17)
- HSD17B4 (hydroxysteroid 17-beta dehydrogenase 4)
- TUBB8 (tubulin beta 8 class VIII)
- HNRNPF (heterogeneous nuclear ribonucleoprotein F)
- PEX2 (peroxisomal biogenesis factor 2)
- TUBA1B (tubulin alpha 1b)
- PEX13 (peroxisomal biogenesis factor 13)
- SLC25A5 (solute carrier family 25 member 5)
- PXMP2 (peroxisomal membrane protein 2)
- ELAVL1 (ELAV like RNA binding protein 1)
- DSTN (destrin, actin depolymerizing factor)
- TUBB6 (tubulin beta 6 class V)
- S100A11 (S100 calcium binding protein A11)
- PEX5 (peroxisomal biogenesis factor 5)
- XPOT (exportin for tRNA)
- NUDCD2 (NudC domain containing 2)
- FHL2 (four and a half LIM domains 2)
- FASTKD4 (FASTK mitochondrial RNA regulator 4)
- YWHAE (tyrosine 3-monooxygenase/tryptophan 5-monooxygenase activation protein epsilon)
- PEX11B (peroxisomal biogenesis factor 11 beta)
- YWHAQ (tyrosine 3-monooxygenase/tryptophan 5-monooxygenase activation protein theta)
- CDC25A (cell division cycle 25A)
- DNAJA2 (DnaJ heat shock protein family (Hsp40) member A2)
- AGPS (alkylglycerone phosphate synthase)
- CAV1 (caveolin 1)
- VCP (valosin containing protein)
- GRB2 (growth factor receptor bound protein 2)
- PTK2 (protein tyrosine kinase 2)
- CTNNA1 (catenin alpha 1)
- IQGAP1 (IQ motif containing GTPase activating protein 1)
- TMEM54 (transmembrane protein 54)
- CCT8 (chaperonin containing TCP1 subunit 8)
- KRT14 (keratin 14)
- ABCD2 (ATP binding cassette subfamily D member 2)
- ABCD1 (ATP binding cassette subfamily D member 1)
- ATXN10 (ataxin 10)
- CKAP4 (cytoskeleton associated protein 4)
- DNAJA3 (DnaJ heat shock protein family (Hsp40) member A3)
- EPHA2 (EPH receptor A2)
- CDK1 (cyclin dependent kinase 1)
- LRRC59 (leucine rich repeat containing 59)
- IMPDH2 (inosine monophosphate dehydrogenase 2)
- YES1 (YES proto-oncogene 1, Src family tyrosine kinase)
- DYNC1H1 (dynein cytoplasmic 1 heavy chain 1)
- UBB (ubiquitin B)
- TCP11L1 (t-complex 11 like 1)
- TUBB (tubulin beta class I)
- PEX12 (peroxisomal biogenesis factor 12)
- ATP5F1B (ATP synthase F1 subunit beta)
- SLC61A1 (solute carrier family 61 member 1)
- CBLB (Cbl proto-oncogene B)
- LRPPRC (leucine rich pentatricopeptide repeat containing)
- CSE1L (chromosome segregation 1 like)
- TTC1 (tetratricopeptide repeat domain 1)
- ARHGEF2 (Rho/Rac guanine nucleotide exchange factor 2)
- BCAR1 (BCAR1 scaffold protein, Cas family member)
- DYNC2H1 (dynein cytoplasmic 2 heavy chain 1)
- YWHAZ (tyrosine 3-monooxygenase/tryptophan 5-monooxygenase activation protein zeta)
- CCT4 (chaperonin containing TCP1 subunit 4)
- SRPK1 (SRSF protein kinase 1)
- PXN (paxillin)
- DNM2 (dynamin 2)
- KIFAP3 (kinesin associated protein 3)
- FAR1 (fatty acyl-CoA reductase 1)
- STAT3 (signal transducer and activator of transcription 3)
- ABCD3 (ATP binding cassette subfamily D member 3)
- SMAD2 (SMAD family member 2)
- ERBB2 (erb-b2 receptor tyrosine kinase 2)
- EEF1A1 (eukaryotic translation elongation factor 1 alpha 1)
- HSPA8 (heat shock protein family A (Hsp70) member 8)
- HNRNPH1 (heterogeneous nuclear ribonucleoprotein H1)
- SLC25A17 (solute carrier family 25 member 17)
- PEX3 (peroxisomal biogenesis factor 3)
- KRT1 (keratin 1)
- SHC1 (SHC adaptor protein 1)
- EIF1B (eukaryotic translation initiation factor 1B)
- BZW2 (basic leucine zipper and W2 domains 2)
- MAP2K2 (mitogen-activated protein kinase kinase 2)
- TUBA1A (tubulin alpha 1a)
- IQGAP2 (IQ motif containing GTPase activating protein 2)
- STK3 (serine/threonine kinase 3)
- DHRS4 (dehydrogenase/reductase 4)
- HSPD1 (heat shock protein family D (Hsp60) member 1)
- KIF11 (kinesin family member 11)
- PTK2B (protein tyrosine kinase 2 beta)
- HACD3 (3-hydroxyacyl-CoA dehydratase 3)
- TUBA4A (tubulin alpha 4a)
- DCTN1 (dynactin subunit 1)
- TCP1 (t-complex 1)
- CBL (Cbl proto-oncogene)
- KRT6A (keratin 6A)
- ATAD1 (ATPase family AAA domain containing 1)
- PEX14 (peroxisomal biogenesis factor 14)
- HSPB1 (heat shock protein family B (small) member 1)
- FANCI (FA complementation group I)
- PEX1 (peroxisomal biogenesis factor 1)
- EPHB4 (EPH receptor B4)
- CCT7 (chaperonin containing TCP1 subunit 7)
- H2BC7 (H2B clustered histone 7)
- TUBG2 (tubulin gamma 2)
- TXN (thioredoxin)
- EFNB1 (ephrin B1)
- CCT2 (chaperonin containing TCP1 subunit 2)
- SLC3A2 (solute carrier family 3 member 2)
- SLC34A1 (solute carrier family 34 member 1)
- DNM1L (dynamin 1L)
- TRIM29 (tripartite motif containing 29)
- PEX10 (peroxisomal biogenesis factor 10)
- KRT5 (keratin 5)
- EIF2B3 (eukaryotic translation initiation factor 2B subunit gamma)
- ATP2A2 (ATPase sarcoplasmic/endoplasmic reticulum Ca2+ transporting 2)
- HSPA5 (heat shock protein family A (Hsp70) member 5)

Gene set: PEX19
peroxisomal biogenesis factor 19. This gene is necessary for early peroxisomal biogenesis. It acts both as a cytosolic chaperone and as an import receptor for peroxisomal membrane proteins (PMPs). Peroxins (PEXs) are proteins that are essential for the assembly of functional peroxisomes. The peroxisome biogenesis disorders (PBDs) are a group of genetically heterogeneous autosomal recessive, lethal diseases characterized by multiple defects in peroxisome function. These disorders have at least 14 complementation groups, with more than one phenotype being observed for some complementation groups. Although the clinical features of PBD patients vary, cells from all PBD patients exhibit a defect in the import of one or more classes of peroxisomal matrix proteins into the organelle. Defects in this gene are a cause of Zellweger syndrome (ZWS), as well as peroxisome biogenesis disorder complementation group 14 (PBD-CG14), which is also known as PBD-CGJ. Alternative splicing results in multiple transcript variants. [provided by RefSeq, Aug 2010] (NCBI Entrez Gene Database, 5824)
Link: http://www.ncbi.nlm.nih.gov/gene/5824
